# rno-miR-6317

Organism: Rattus norvegicus
Source: miRDB v6.0
Method: targets predicted by MirTarget, scored from 50 to 100; a score above 80 is most likely real

Predicted targets, score 80 to 90 (9):
Ankfy1, Bet1, Gart, Gkn1, Gtf2h5, Lypd6b, Nr3c2, Rp2, Taf1c

Predicted targets, score 90 to 100 (5):
- Gem (GTP binding protein overexpressed in skeletal muscle)
- Rsbn1l (round spermatid basic protein 1-like)
- Smim15 (small integral membrane protein 15)
- Trmt112 (tRNA methyltransferase activator subunit 11-2)
- Vps26c (VPS26 endosomal protein sorting factor C)
